Organism: Mus musculus
Source: CellMarker 2.0
Tissue: Embryo
Condition: normal

Marker genes (1):
- Hoxd4 (homeobox D4): experiment (PMID 35063128)

Cell type: Posterior hindbrain cell, Embryo
Papers: Multi-layered regulation of neuroectoderm differentiation by retinoic acid in a primitive streak-like context. Stem cell reports 2022 (PMID 35063128)
